Organism: Homo sapiens
Source: HGNC gene groups

Members (8):
- RSPH10B (radial spoke head 10 homolog B)
- RSPH4A (radial spoke head component 4A)
- RSPH1 (radial spoke head component 1)
- RSPH6A (radial spoke head 6 homolog A)
- RSPH3 (radial spoke head 3)
- RSPH9 (radial spoke head component 9)
- RSPH10B2 (radial spoke head 10 homolog B2)
- RSPH14 (radial spoke head 14 homolog)

Gene group: Axonemal radial spoke subunits (RSPH)
The radial spoke is a multi-unit protein structure found in the axonemes of eukaryotic cilia and flagella. Although experiments have determined the importance of the radial spoke in the proper function of these organelles, its structure and mode of action remain poorly understood. References: PMID:33318703.
Identifier: HGNC group 2046
